# somite 19

Organism: Danio rerio
Source: ZFIN single-gene phenotypes, by affected structure or process
Aspect: zebrafish anatomy

Undifferentiated mesodermal component of early trunk or tail segment 19 or metamere, derived from paraxial mesoderm; forms the myotome, sclerotome and perhaps dermatome.

Genes whose perturbation gives this phenotype (1):
- supt6h (SPT6 homolog, histone chaperone and transcription elongation factor): (aplastic) supt6h<sbu2/sbu2> ZDB-PUB-070629-6

Identifier: ZFA:0000977
Parent terms: is a somite
